Phenotype: synostosis
Species: Mus musculus
Database: Mouse Genome Informatics, Mammalian Phenotype annotations of single-gene genotypes
Description: osseous union of two bones that are not normally connected
Identifier: MP:0000566
Parent terms: is a abnormal skeleton morphology

Genes whose perturbation gives this phenotype (11):
- Cyp51 (cytochrome P450, family 51): Cyp51<tm1.1Bfro>/Cyp51<tm1.1Bfro> PMID:21705796
- Dh (dominant hemimelia): Dh/Dh<+> PMID:10590396
- Fgf9 (fibroblast growth factor 9): Fgf9<Eks>/Fgf9<Eks> PMID:12140681; Fgf9<Eks>/Fgf9<+> PMID:19219044; Fgf9<Eks>/Fgf9<tm1Dor> PMID:19219044; 3 more
- Fgfr3 (fibroblast growth factor receptor 3): Fgfr3<tm1.1Aomw>/Fgfr3<+> PMID:19086028
- Gas1 (growth arrest specific 1): Gas1<tm1Fan>/Gas1<tm1Fan> PMID:17525797
- Gli3 (GLI-Kruppel family member GLI3): Gli3<Pdn>/Gli3<Pdn> PMID:7202526; Gli3<tm2Blnw>/Gli3<tm2Blnw> PMID:17400206
- Irf6 (interferon regulatory factor 6): Irf6<Gt(OST398253)Lex>/Irf6<Gt(OST398253)Lex> PMID:17041601
- Lmx1a (LIM homeobox transcription factor 1 alpha): Lmx1a<dr-J>/Lmx1a<dr-J> PMID:10842066
- Mdga2 (MAM domain containing glycosylphosphatidylinositol anchor 2): Mdga2<Adp>/Mdga2<+> PMID:2090433
- Smoc1 (SPARC related modular calcium binding 1): Smoc1<Tn(sb-lacZ,GFP)IR3.PV384Jtak>/Smoc1<Tn(sb-lacZ,GFP)IR3.PV384Jtak> PMID:21194678
- sy (shaker-with-syndactylism deletion region): sy/sy
